Gene set: mitotic cytokinesis (GO:0000281)
Species: Caenorhabditis elegans
Database: WormEnrichr library GO Biological Process AutoRIF Predicted zscore
Set type: genes predicted for the term from their co-expression with genes already linked to it

Genes (200):
npp-10, lex-1, tbp-1, R119.1, F56C9.3, pup-2, zif-1, trcs-2, atx-3, sumv-1, nefr-1, pgap-1, ufd-3, tcab-1, Y43E12A.3, asfl-1, mcm-2, gsox-1, C50B6.3, xnd-1, H31G24.3, puf-3, K12D12.5, hop-1, wee-1.3,
mina-1, rad-54.L, T24D1.2, Y50D4C.6, picc-1, rnp-8, memi-2, Y14H12B.2, F40F8.11, C50E3.5, ztf-8, mex-1, abi-1, unc-59, F31F6.2, hcp-1, ptr-2, C27D9.1, deps-1, rmh-1, pig-1, ent-5, cye-1, F56C9.6, puf-6,
F23D12.2, cbd-1, meg-4, cgh-1, cyb-2.2, klp-19, zwl-1, tbc-2, pos-1, C27C12.3, mre-11, scc-1, F46B6.5, zyg-11, let-99, gld-3, R04D3.3, apx-1, fem-3, har-2, oma-2, skr-17, ZK616.5, ima-1, lotr-1,
W03C9.2, dna-2, C08F8.3, hcp-4, samp-1, egg-3, rif-1.1, pold-1, srgp-1, orc-1, dgtr-1, cpg-1, mbtr-1, F07H5.10, ani-1, era-1, act-2, rcor-1, gras-1, gla-3, spd-2, mut-7, pqn-59, mip-1, air-1,
chk-1, hsr-9, snpc-4, athp-1, mcm-10, glp-1, isw-1, ced-2, syp-5, sun-1, ifet-1, meg-3, dnsn-1, puf-7, H04D03.2, T22D1.5, C49F5.6, sup-17, ergo-1, F52B5.2, fsn-1, gpd-1, mip-2, W06B4.1, dut-1,
bath-30, icp-1, cyb-2.1, pie-1, ntl-2.2, ima-2, F26A1.1, snpc-1.2, mex-6, nasp-2, T07C4.3, klc-1, lin-54, cdc-25.1, usip-1, R07B7.2, npp-8, sqv-5, puf-11, plk-1, memi-1, orc-4, alg-5, T13F2.6, inx-22,
wago-1, marc-3, hrde-1, F26G1.1, gon-4, B0261.7, R05H10.3, nos-1, meg-1, smc-6, cdt-2, K09E3.7, tim-1, spn-4, C16C8.12, ced-3, mes-1, gex-5, ari-1.4, F41G3.6, mex-5, gyg-2, C50F2.2, rad-51, tdpt-1,
meg-2, puf-5, gon-14, cyk-4, wdr-5.3, mes-4, F48A11.4, ulp-2, ect-2, dscc-1, sgo-1, W05F2.6, fem-2, hpo-40, oops-1, cpb-3, trcs-1, daf-18, nemp-1, memi-3, npp-14, brf-1, zipt-7.1, D1044.6, rga-3
